main olfactory bulb ventricular layer
Mus musculus, Alliance of Genome Resources curated wild-type expression

Identifier: EMAPA:36586
Parent terms: is a main olfactory bulb layer
Aspect: anatomical structure

Genes expressed here (68):
- Mycbp (MYC binding protein): (TS23, RNA in situ) PMID:21194568
- Orc2 (origin recognition complex, subunit 2): (TS23, RNA in situ) PMID:21194568
- Nr2e1 (nuclear receptor subfamily 2, group E, member 1): (TS26, RNA in situ) PMID:21194568; (TS23, RNA in situ) PMID:21194568
- Gfap (glial fibrillary acidic protein): (TS28, immunohistochemistry) PMID:21545793
- Trim28 (tripartite motif-containing 28): (TS23, RNA in situ) PMID:21194568
- Cdk2 (cyclin dependent kinase 2): (TS23, RNA in situ) PMID:21194568
- Hes1 (hes family bHLH transcription factor 1): (TS21, RNA in situ) PMID:21194568; (TS26, RNA in situ) PMID:21194568; 1 more
- Id4 (inhibitor of DNA binding 4): (TS23, RNA in situ) PMID:21194568
- Limd1 (LIM domains containing 1): (TS23, RNA in situ) PMID:21194568
- Tbr1 (T-box brain transcription factor 1): (TS21, RNA in situ) PMID:38056728
- Tdp2 (tyrosyl-DNA phosphodiesterase 2): (TS23, RNA in situ) PMID:21194568
- E2f1 (E2F transcription factor 1): (TS23, RNA in situ) PMID:21194568
- Trp53 (transformation related protein 53): (TS23, RNA in situ) PMID:21194568
- Vim (vimentin): (TS23, RNA in situ) PMID:21194568; (TS22, RNA in situ) PMID:21194568
- Unc5c (unc-5 netrin receptor C): (TS28, RNA in situ) PMID:23457482
- Kat6b (K(lysine) acetyltransferase 6B): (TS24, RNA in situ) PMID:10821753; (TS25, RNA in situ) PMID:10821753
- Rbl1 (RB transcriptional corepressor like 1): (TS23, RNA in situ) PMID:21194568
- Neo1 (neogenin): (TS28, RNA in situ) PMID:23457482; (TS24, RNA in situ) PMID:23457482
- Lrig3 (leucine-rich repeats and immunoglobulin-like domains 3): (TS22, RNA in situ) PMID:34321999
- Pax6 (paired box 6): (TS23, RNA in situ) PMID:21194568
- Hmgb3 (high mobility group box 3): (TS23, RNA in situ) PMID:21194568
- Gabpa (GA repeat binding protein, alpha): (TS23, RNA in situ) PMID:21194568
- Tfdp2 (transcription factor Dp 2): (TS23, RNA in situ) PMID:21194568
- Polr1c (polymerase (RNA) I polypeptide C): (TS23, RNA in situ) PMID:21194568
- Rgma (repulsive guidance molecule family member A): (TS22, RNA in situ) PMID:15053976; (TS28, RNA in situ) PMID:23457482; 1 more
- Tmpo (thymopoietin): (TS22, RNA in situ) PMID:21194568; (TS23, RNA in situ) PMID:21194568
- Tardbp (TAR DNA binding protein): (TS21, RNA in situ) PMID:21194568; (TS23, RNA in situ) PMID:21194568
- E2f5 (E2F transcription factor 5): (TS23, RNA in situ) PMID:21194568
- E2f6 (E2F transcription factor 6): (TS21, RNA in situ) PMID:21194568; (TS23, RNA in situ) PMID:21194568
- Sox9 (SRY (sex determining region Y)-box 9): (TS23, RNA in situ) PMID:21194568
- Foxm1 (forkhead box M1): (TS22, RNA in situ) PMID:21194568; (TS23, RNA in situ) PMID:21194568
- Plagl1 (pleiomorphic adenoma gene-like 1): (TS23, RNA in situ) PMID:21194568
- Hes6 (hairy and enhancer of split 6): (TS23, RNA in situ) PMID:21194568
- Plagl2 (pleiomorphic adenoma gene-like 2): (TS23, RNA in situ) PMID:21194568
- Fabp7 (fatty acid binding protein 7, brain): (TS23, RNA in situ) PMID:21194568
- Gli2 (GLI-Kruppel family member GLI2): (TS21, RNA in situ) PMID:21194568; (TS26, RNA in situ) PMID:21194568; 1 more
- Unc5d (unc-5 netrin receptor D): (TS24, RNA in situ) PMID:23457482; (TS28, RNA in situ) PMID:23457482
- Mybbp1a (MYB binding protein (P160) 1a): (TS23, RNA in situ) PMID:21194568
- Neurog1 (neurogenin 1): (TS23, RNA in situ) PMID:21194568; (TS22, RNA in situ) PMID:21194568
- Bmpr1a (bone morphogenetic protein receptor, type 1A): (TS23, RNA in situ) PMID:21194568; (TS21, RNA in situ) PMID:21194568
- Mki67 (antigen identified by monoclonal antibody Ki 67): (TS26, RNA in situ) PMID:21194568; (TS23, RNA in situ) PMID:21194568
- Dnmt3a (DNA methyltransferase 3A): (TS23, RNA in situ) PMID:21194568
- Unc5b (unc-5 netrin receptor B): (TS28, RNA in situ) PMID:23457482
- Bmpr1b (bone morphogenetic protein receptor, type 1B): (TS21, RNA in situ) PMID:21194568; (TS23, RNA in situ) PMID:21194568
- Nsd2 (nuclear receptor binding SET domain protein 2): (TS23, RNA in situ) PMID:21194568; (TS21, RNA in situ) PMID:21194568; 1 more
- Pcna (proliferating cell nuclear antigen): (TS23, RNA in situ) PMID:21194568
- Tcf7l1 (transcription factor 7 like 1 (T cell specific, HMG box)): (TS23, RNA in situ) PMID:21194568
- Rgmb (repulsive guidance molecule family member B): (TS28, RNA in situ) PMID:23457482
- Mcm2 (minichromosome maintenance complex component 2): (TS23, RNA in situ) PMID:21194568
- Notch1 (notch 1): (TS23, RNA in situ) PMID:21194568
- Cdk4 (cyclin dependent kinase 4): (TS23, RNA in situ) PMID:21194568
- Ascl1 (achaete-scute family bHLH transcription factor 1): (TS25, RNA in situ) PMID:12629181
- Hmgb2 (high mobility group box 2): (TS21, RNA in situ) PMID:21194568; (TS23, RNA in situ) PMID:21194568; 1 more
- Dlx6os1 (distal-less homeobox 6, opposite strand 1): (TS22, RNA in situ) PMID:15376329
- Zbtb20 (zinc finger and BTB domain containing 20): (TS23, RNA in situ) PMID:21194568; (TS26, RNA in situ) PMID:21194568
- Zfp521 (zinc finger protein 521): (TS23, RNA in situ) PMID:21194568; (TS26, RNA in situ) PMID:21194568
- Nes (nestin): (TS22, RNA in situ) PMID:21194568; (TS23, RNA in situ) PMID:21194568
- Ddi1 (DNA-damage inducible 1): (TS24, RNA in situ) PMID:29788202
- Zfp410 (zinc finger protein 410): (TS23, RNA in situ) PMID:21194568
- Dek (DEK proto-oncogene): (TS22, RNA in situ) PMID:21194568; (TS23, RNA in situ) PMID:21194568
- Lrig1 (leucine-rich repeats and immunoglobulin-like domains 1): (TS22, RNA in situ) PMID:26651291
- E2f7 (E2F transcription factor 7): (TS23, RNA in situ) PMID:21194568
- Ssbp3 (single-stranded DNA binding protein 3): (TS23, RNA in situ) PMID:21194568
- Atf7ip (activating transcription factor 7 interacting protein): (TS23, RNA in situ) PMID:21194568
- Ankhd1 (ankyrin repeat and KH domain containing 1): (TS23, RNA in situ) PMID:21194568
- Plxnc1 (plexin C1): (TS22, RNA in situ) PMID:34321999
- Fgfr1 (fibroblast growth factor receptor 1): (TS22, RNA in situ) PMID:38056728; (TS21, RNA in situ) PMID:38056728
- Ncam1 (neural cell adhesion molecule 1): (TS25, immunohistochemistry) PMID:12629181
